Organism: Drosophila melanogaster
Source: Alliance of Genome Resources disease annotations
Evidence codes: IEA electronic annotation

Associated genes (1):
- SCaMC (Short Calcium-binding Mitochondrial Carrier): implicated via orthology, IEA based on SLC25A24 (Hsa)

Disease: Fontaine progeroid syndrome
A progeroid syndrome that is characterized by poor growth, abnormal skeletal features, and distinctive craniofacial features with sagging, thin skin, and decreased subcutaneous fat suggesting an aged appearance that is most pronounced in infancy and improves with time and that has material basis in heterozygous mutation in the SLC25A24 gene on chromosome 1p36.
Identifier: DOID:0051067
Synonyms: Congenital Progeroid Syndrome, Petty Type; CRANIOFACIAL DYSOSTOSIS, HYPERTRICHOSIS, HYPOPLASIA OF LABIA MAJORA, DENTAL AND EYE ANOMALIES, PATENT DUCTUS ARTERIOSUS, AND NORMAL INTELLIGENCE; Craniofacial dysostosis, patent ductus arteriosus, hypertrichosis, hypoplasia of labia majora, dental and eye anomalies; Fontaine Progeroid Syndrome; FPS; GCM syndrome
Parent terms: is a patent ductus arteriosus; is a progeria; is a hypertrichosis; is a Growth Disorders; is a Multiple Abnormalities; is a Craniofacial Abnormalities
